Disease: Retinitis
Species: Homo sapiens
Database: DisGeNET, all sources
UMLS: C0035333
Class: Disease or Syndrome

Score 0.3 or more (2):
- CRH (corticotropin releasing hormone)
- NDP (norrin cystine knot growth factor NDP)

Score 0.1 to 0.3 (2):
MIF, C2CD3

Score below 0.1, mostly text-mined (16):
RLBP1, SOCS3, FAS, CASP8, CISH, IL6, PLXNA2, PRKCG, RHO, CXCL12, SOCS1, CFLAR, SLC9A6, PRPF31, DPYSL5, IFNL3
